neural fold elevation formation
Mus musculus, Gene Ontology annotations

The process in which the lateral borders of the neural plate begin to migrate upwards to form the neural folds, caused by the proliferation of the underlying mesoderm.

Identifier: GO:0021502
Parent terms: is a anatomical structure formation involved in morphogenesis; part of neural fold formation
Aspect: biological process
Evidence codes: IGI genetic interaction; IMP mutant phenotype

Genes annotated directly (3):
- Hif1a (hypoxia inducible factor 1, alpha subunit): acts upstream of or within, IMP (results in formation of neural ectoderm) PMID:10328919
- Bmp7 (bone morphogenetic protein 7): involved in, IGI with Bmp5 PMID:10079236
- Bmp5 (bone morphogenetic protein 5): involved in, IGI with Bmp7 PMID:10079236
